Phenotype: Agoraphobia
Species: Homo sapiens
Database: Human Phenotype Ontology gene annotations
Description: A type of anxiety disorder characterized by the avoidance of public places, especially where crowds gather.
Identifier: HP:0000756
Synonyms: Fear of open spaces
Parent terms: is a Phobia

Genes with this phenotype in their diseases (3):
- EP300 (EP300 lysine acetyltransferase): Rubinstein-Taybi syndrome due to EP300 haploinsufficiency (ORPHA:353284, frequent)
- CREBBP (CREB binding lysine acetyltransferase): Rubinstein-Taybi syndrome due to CREBBP mutations (ORPHA:353277, frequent); Rubinstein-Taybi syndrome due to 16p13.3 microdeletion (ORPHA:353281, frequent)
- SGCE (sarcoglycan epsilon): myoclonic dystonia 11 (OMIM:159900)
